Organism: Homo sapiens
Source: Enrichr library CellMarker 2024
Set type: marker genes of a cell type
Resource: http://bio-bigdata.hrbmu.edu.cn/CellMarker/

Genes (15):
- CD40 (CD40 molecule)
- CD48 (CD48 molecule)
- CD69 (CD69 molecule)
- CD80 (CD80 molecule)
- CTSS (cathepsin S)
- CX3CR1 (C-X3-C motif chemokine receptor 1)
- FCGR1A (Fc gamma receptor Ia)
- FCGR3A (Fc gamma receptor IIIa)
- FCGR3B (Fc gamma receptor IIIb)
- GNLY (granulysin)
- IL2RA (interleukin 2 receptor subunit alpha)
- ITGAL (integrin subunit alpha L)
- PTPRC (protein tyrosine phosphatase receptor type C)
- TLR4 (toll like receptor 4)
- TREM1 (triggering receptor expressed on myeloid cells 1)

Gene set: Leukocyte Undefined Human
